Organism: Homo sapiens
Source: miEAA, miRWalk GO mature

microRNAs (14):
hsa-miR-106a-5p hsa-miR-125a-5p hsa-miR-133a-3p hsa-miR-133b hsa-miR-138-5p hsa-miR-17-5p hsa-miR-20a-5p hsa-miR-218-5p hsa-miR-221-3p hsa-miR-27a-3p hsa-miR-346 hsa-miR-423-5p hsa-miR-615-3p hsa-miR-96-5p

microRNA set: GO0030853 negative regulation of granulocyte differentiation
